# ZNF518B (zinc finger protein 518B)

Organism: Homo sapiens
Source: ChEA3 tissue library, pancreas
Content: genes co-expressed with the factor in samples of this tissue

Co-expressed genes (300):
ZIK1 ZRANB1 DMXL1 SMARCA5 SPART SP4 FAM169A MAP2K4 SPOPL INPP5F SMAD4 ZBTB10 PPP4R2 ARMH4 EPB41L5 RAB33B SMAD5 EAF1 CAMK2D WAPL SMU1 MIB1 CAPN7 STX3 SPAST
ZNF418 SUCO DDX6 ZNF697 MAPK6 SETX G3BP2 ZBTB6 USP47 NBAS HIPK3 MIER3 FEM1B ZZZ3 ZDBF2 ZNF24 RMND5A KIAA0232 RYBP ARPP19 ZNF468 TMEM167A ZSCAN29 EXOC5 ZNF354C
VPS54 MPDZ CAND1 MARCHF7 DYRK1A PBRM1 UBE3A ZNF28 HECTD2 LIG4 CDC42 RAD23B ZFAND4 ZNF624 KLHL9 ZSCAN23 CSDE1 UBE2W KLHL11 RANBP2 ACTR8 COPB1 ZDHHC17 PHTF1 COG3
PTAR1 LYSMD3 IBTK PRKAR1A TRIM23 TMCC1 FRS2 TMEM65 RC3H2 ZFYVE9 ZKSCAN2 ELMOD2 PLCL2 JAKMIP2 MANBA MTMR6 RAPGEF2 PGGT1B ZNF770 RAP2A METTL14 ZHX1 PTK2 FAM171B PPM1H
DNAJB14 HAPSTR1 PANK3 FBXL5 PAFAH1B1 PGM3 PIKFYVE ADGRV1 ZFY SNX30 MATR3 EFL1 SCYL2 GOLM2 N4BP2 ZNF614 CCDC126 ZNF625 TP53BP1 GFPT1 ZNF510 USP38 TRAPPC8 EIF4B PDCL
BLTP3B KLHDC10 DNAJC3 ZFX ZNF329 WNK3 TASOR FBXO21 EXOC8 B4GALT6 TUBA1A TBC1D9 RNF180 ZNF813 CLCN3 ELAPOR2 TMEM263 TMEM170B RCAN3 DOP1A SIPA1L2 APPL1 EPC2 LRBA PCDHAC1
PJA2 KIDINS220 STAU2 TMEM64 TRPM7 REPS1 EXOC6B BTBD3 GCC1 RNF152 WDR7 ZNF627 YTHDF3 MSANTD4 ATP6V1A USP34 FHIP2A SMARCAD1 MFAP3 FOCAD LRP12 PRRC1 ELOVL4 RANBP6 APPBP2
ZNF322 ATXN7L3B ZSCAN2 LIN7C ZNF229 SCAF8 LEMD3 ATP2B1 POLR2B SGTB DENND4C ZYG11B ACAP2 SESN3 ZBTB41 PAFAH1B2 ZBTB34 MAP9 SP3 ATMIN FBXW11 ZNF35 SPTY2D1 TTBK2 ZNF516
SAMTOR TNKS2 NAA30 CDK14 UBR1 RASGEF1B ASCC3 ZNF197 MAML3 ECPAS KDM4C AFTPH ATF2 CASTOR2 ZNF134 SDE2 PRICKLE2 STXBP5 MCC SGMS1 STAM2 TNPO1 ANKRD13C CASD1 ARHGAP5
SS18 SHOC2 GNA13 SLAIN1 DYNC1I1 ZBTB33 IREB2 SKIC3 EXOC2 ZNF143 HIPK1 TOP2B SLC9D1 MAN1A2 KIAA1958 RAB30 PTEN GCNT4 ZNF542P C21orf91 SECISBP2L FNBP1L ZNF420 ZNF81 KCNB2
ZNF649 MAP3K4 ZMYM2 SIM1 BIRC6 MTMR9 ZBTB1 ZBED6 ROBO1 TMTC3 EML5 CLASP2 LCORL TPST1 MGA CTNNB1 PKIA PPM1L SENP6 DIP2B PPP6R3 ZC3H12C STXBP4 ANO5 PNMA8A
TBCEL CNKSR2 CHUK SEC22B UFM1 PPP1CB ZNF304 NAP1L3 BBS9 WASF3 NRAS FBXO30 DNAJC6 FBXO38 ZNF148 SLC25A46 SNX25 RADX RPS6KC1 IL6R TMEM167B ATP10D ZNF845 ZNF407 ARCN1
